# Hypophysis

Organism: Homo sapiens
Source: Enrichr library Jensen TISSUES
Set type: genes or proteins expressed in a tissue or cell type
Resource: http://tissues.jensenlab.org/

Genes (123):
- DYNC1LI1 (dynein cytoplasmic 1 light intermediate chain 1)
- AVPR1B (arginine vasopressin receptor 1B)
- ATAD1 (ATPase family AAA domain containing 1)
- ZNF684 (zinc finger protein 684)
- NDUFS3 (NADH:ubiquinone oxidoreductase core subunit S3)
- RALY (RALY heterogeneous nuclear ribonucleoprotein)
- TRHR (thyrotropin releasing hormone receptor)
- CRYL1 (crystallin lambda 1)
- P2RX2 (purinergic receptor P2X 2)
- RPLP1 (ribosomal protein lateral stalk subunit P1)
- POMC (proopiomelanocortin)
- CAP1 (cyclase associated actin cytoskeleton regulatory protein 1)
- NCOR2 (nuclear receptor corepressor 2)
- CTNNA1 (catenin alpha 1)
- TPPP3 (tubulin polymerization promoting protein family member 3)
- LMBR1L (limb development membrane protein 1 like)
- CMPK1 (cytidine/uridine monophosphate kinase 1)
- DNAJC5 (DnaJ heat shock protein family (Hsp40) member C5)
- BABAM1 (BRISC and BRCA1 A complex member 1)
- RTN4 (reticulon 4)
- WSB1 (WD repeat and SOCS box containing 1)
- NCOA3 (nuclear receptor coactivator 3)
- ASIC4 (acid sensing ion channel subunit family member 4)
- FGA (fibrinogen alpha chain)
- ITM2C (integral membrane protein 2C)
- GPR179 (G protein-coupled receptor 179)
- HSP90AA1 (heat shock protein 90 alpha family class A member 1)
- UQCRQ (ubiquinol-cytochrome c reductase complex III subunit VII)
- GGPS1 (geranylgeranyl diphosphate synthase 1)
- AUP1 (AUP1 lipid droplet regulating VLDL assembly factor)
- FLVCR2 (FLVCR choline and putative heme transporter 2)
- ITM2B (integral membrane protein 2B)
- NUP54 (nucleoporin 54)
- KCNJ5 (potassium inwardly rectifying channel subfamily J member 5)
- RASD1 (ras related dexamethasone induced 1)
- SLC25A28 (solute carrier family 25 member 28)
- COPS4 (COP9 signalosome subunit 4)
- COPS2 (COP9 signalosome subunit 2)
- ZFR (zinc finger RNA binding protein)
- EEF1D (eukaryotic translation elongation factor 1 delta)
- CRHR1 (corticotropin releasing hormone receptor 1)
- RAB27A (RAB27A, member RAS oncogene family)
- COPG1 (coat protein complex I subunit gamma 1)
- POLR3H (RNA polymerase III subunit H)
- ADCYAP1R1 (ADCYAP receptor type I)
- INSIG2 (insulin induced gene 2)
- GHSR (growth hormone secretagogue receptor)
- SCG5 (secretogranin V)
- TVP23B (trans-golgi network vesicle protein 23 homolog B)
- MRPL33 (mitochondrial ribosomal protein L33)
- OGN (osteoglycin)
- FAM171B (family with sequence similarity 171 member B)
- GNG3 (G protein subunit gamma 3)
- VTN (vitronectin)
- TSPAN13 (tetraspanin 13)
- RPLP2 (ribosomal protein lateral stalk subunit P2)
- GHRHR (growth hormone releasing hormone receptor)
- CGA (glycoprotein hormones, alpha polypeptide)
- QPCT (glutaminyl-peptide cyclotransferase)
- MAPK13 (mitogen-activated protein kinase 13)
- PTGES3 (prostaglandin E synthase 3)
- ARL5A (ARF like GTPase 5A)
- IGSF1 (immunoglobulin superfamily member 1)
- GTF3C6 (general transcription factor IIIC subunit 6)
- HDGF (heparin binding growth factor)
- SSR3 (signal sequence receptor subunit 3)
- NRG1 (neuregulin 1)
- VCP (valosin containing protein)
- SCG3 (secretogranin III)
- GIPC1 (GIPC PDZ domain containing family member 1)
- LACTB (lactamase beta)
- NUDC (nuclear distribution C, dynein complex regulator)
- ODF2L (outer dense fiber of sperm tails 2 like)
- CFAP20 (cilia and flagella associated protein 20)
- LHB (luteinizing hormone subunit beta)
- THRB (thyroid hormone receptor beta)
- LCN1 (lipocalin 1)
- SPP1 (secreted phosphoprotein 1)
- GH1 (growth hormone 1)
- ASAH1 (N-acylsphingosine amidohydrolase 1)
- HNRNPC (heterogeneous nuclear ribonucleoprotein C)
- SARAF (store-operated calcium entry associated regulatory factor)
- RPS3 (ribosomal protein S3)
- NMU (neuromedin U)
- SSBP2 (single stranded DNA binding protein 2)
- CHGB (chromogranin B)
- PIGP (phosphatidylinositol glycan anchor biosynthesis class P)
- CSDE1 (cold shock domain containing E1)
- ATP6V1D (ATPase H+ transporting V1 subunit D)
- FGFR4 (fibroblast growth factor receptor 4)
- FKBP7 (FKBP prolyl isomerase 7)
- CLDN9 (claudin 9)
- GNRHR (gonadotropin releasing hormone receptor)
- PRKAR2A (protein kinase cAMP-dependent type II regulatory subunit alpha)
- RAB10 (RAB10, member RAS oncogene family)
- FNBP1L (formin binding protein 1 like)
- RHBDD2 (rhomboid domain containing 2)
- PLAGL1 (PLAG1 like zinc finger 1)
- PSMD4 (proteasome 26S subunit ubiquitin receptor, non-ATPase 4)
- CHCHD2 (coiled-coil-helix-coiled-coil-helix domain containing 2)
- GABARAPL2 (GABA type A receptor associated protein like 2)
- SURF4 (surfeit 4)
- RTRAF (RNA transcription, translation and transport factor)
- ING4 (inhibitor of growth family member 4)
- EIF1B (eukaryotic translation initiation factor 1B)
- SPIN1 (spindlin 1)
- AVPI1 (arginine vasopressin induced 1)
- TCEAL4 (transcription elongation factor A like 4)
- CCSER2 (coiled-coil serine rich protein 2)
- TTC8 (tetratricopeptide repeat domain 8)
- VDAC1 (voltage dependent anion channel 1)
- PPP4R1 (protein phosphatase 4 regulatory subunit 1)
- TPI1 (triosephosphate isomerase 1)
- DPH5 (diphthamide biosynthesis 5)
- GAL (galanin and GMAP prepropeptide)
- AK9 (adenylate kinase 9)
- NDUFV1 (NADH:ubiquinone oxidoreductase core subunit V1)
- SCG2 (secretogranin II)
- SCFD1 (sec1 family domain containing 1)
- ATP5F1E (ATP synthase F1 subunit epsilon)
- GPR50 (G protein-coupled receptor 50)
- CHGA (chromogranin A)
- POU1F1 (POU class 1 homeobox 1)
